Gene set: Exogenous lipoid pneumonia
Species: Homo sapiens
Database: Enrichr library Rare Diseases AutoRIF ARCHS4 Predictions
Set type: genes associated with a disease
Resource: https://amp.pharm.mssm.edu/geneshot/

Genes (200):
ABCD1, ACP2, ACP5, ACSL1, ADAM8, ADGRE2, ADORA2A, AMPD3, ANXA11, AOAH, AP5B1, APOBR, AQP9, ARAP1, ARHGAP27, ARRB2, BCL3, C1QA, C1QC, C3AR1, C5AR1, CAPG, CCR1, CCR5, CCRL2,
CD14, CD163, CD4, CD68, CEBPB, CHMP4B, CHST11, CHST15, CREG1, CSF1R, CSF2RB, CTDSP1, CTSA, CTSB, CTSD, CTSH, CTSL, CTSS, CTSZ, CXCL16, CYBA, CYBB, CYP27A1, CYTH4, DHX58,
EFHD2, EHBP1L1, EHD1, ELF4, ELL, EMILIN2, FCER1G, FCGRT, FERMT3, FGR, FLVCR2, FMNL1, FTL, FURIN, GAA, GBP2, GM2A, GMIP, GNAI2, GPR84, GRAMD1A, GRINA, GRN, HCK, HCLS1,
HEXB, HK3, HLA-A, ICAM1, IER3, IFI30, IFNGR2, IL10RA, IL13RA1, IL17RA, IL6R, IRF5, ISY1-RAB43, ITGAM, ITGAX, KCNQ1, LACTB, LAMP1, LAPTM5, LGALS9, LGMN, LILRA6, LILRB1, LILRB2, LILRB3,
LILRB4, LITAF, LRP10, LRRC25, LYN, MAN2B1, MAP2K3, MAPKAPK2, METRNL, MGAT1, MMP19, MOB3C, MPEG1, MSC, MVP, MYO9B, NADK, NCF1, NCF2, NCF4, NFKB1, NFKB2, NFKBIE, NINJ1, NOD2,
NPL, NR1H3, NUCB1, OGFR, OSCAR, PFKFB3, PIK3AP1, PIK3R5, PILRA, PIM3, PLAUR, PLEKHM2, PLEKHO2, PPM1M, PPP1R18, PRKCD, PSAP, PTAFR, RAB20, RAB35, RAB5C, RAB7B, RAPGEF1, RELB, RHOG,
RIN3, RNF19B, RPS6KA1, RXRA, SBNO2, SECTM1, SH3BP1, SIGLEC1, SIGLEC9, SIRPA, SLC15A3, SLC2A6, SLC43A2, SLC7A7, SLC8B1, SPHK1, SPI1, SQOR, SRC, STAB1, STAT6, STK40, STX11, STXBP2, TAP1,
TBXAS1, TCIRG1, TGFB1, THEMIS2, TICAM1, TLR2, TLR4, TLR8, TMBIM1, TMEM127, TNFAIP2, TNFRSF14, TNFRSF1A, TNFRSF1B, TNFSF13, TNIP1, TOM1, TPP1, TRIM25, TYMP, TYROBP, UNC93B1, VASP, VSIG4, ZC3H12A
